Gene set: mbtps1
Organism: Homo sapiens
Source: Harmonizome dataset GeneRIF Biological Term Annotations
Set type: biological term
Association: gene-biological term associations from literature-supported statements describing functions of genes
Measurement: association by literature curation
membrane-bound transcription factor peptidase, site 1. This gene encodes a member of the subtilisin-like proprotein convertase family, which includes proteases that process protein and peptide precursors trafficking through regulated or constitutive branches of the secretory pathway. The encoded protein undergoes an initial autocatalytic processing event in the ER to generate a heterodimer which exits the ER and sorts to the cis/medial-Golgi where a second autocatalytic event takes place and the catalytic activity is acquired. It encodes a type 1 membrane bound protease which is ubiquitously expressed and regulates cholesterol or lipid homeostasis via cleavage of substrates at non-basic residues. Mutations in this gene may be associated with lysosomal dysfunction. [provided by RefSeq, Feb 2014] (NCBI Entrez Gene Database, 8720)

Genes (2):
MBTPS1, SERPINE1
